Organism: Xenopus laevis
Source: Gene Ontology annotations
Aspect: molecular function
Evidence codes: IEA electronic annotation

Genes annotated directly (2):
- hmgcs1.L: enables, IEA
- hmgcs1.S: enables, IEA

GO term: hydroxymethylglutaryl-CoA synthase activity
Catalysis of the reaction: acetoacetyl-CoA + acetyl-CoA + H2O = (S)-3-hydroxy-3-methylglutaryl-CoA + CoA + H+.
Identifier: GO:0004421
Parent terms: is a acyltransferase activity, acyl groups converted into alkyl on transfer
